Organism: Schizosaccharomyces pombe
Source: Gene Ontology annotations
Aspect: biological process
Evidence codes: ISO sequence orthology

Genes annotated directly (2):
- reg1 (protein phosphatase regulatory subunit Reg1): involved in, ISO
- php2 (CCAAT-binding factor complex subunit Php2): involved in, ISO

Further genes annotated to more specific terms (24):
- pck2 (protein kinase C Pck2)
- rgf1 (RhoGEF family guanine nucleotide exchange factor Rgf1)
- rho1 (Rho family GTPase Rho1)
- gid1 (GID complex subunit, Ran GTPase binding protein Gid1)
- cdc42 (Rho family GTPase Cdc42)
- rga2 (putative Rho-type GTPase-activating protein Rga2)
- fpb26 (fructose-2,6-bisphosphate 2-phosphatase)
- ppk6 (serine/threonine protein kinase Ppk6)
- cbs2 (protein kinase activator)
- gid2 (ubiquitin-protein ligase E3)
- gid9 (ubiquitin ligase complex subunit)
- gid8 (ubiquitin ligase complex subunit protein)
- gid5 (protein Gid5)
- phx1 (DNA-binding transcription factor, stationary phase-specific Phx1)
- rgf2 (RhoGEF for Rho1 Rgf2)
- rho2 (Rho family GTPase Rho2)
- pka1 (cAMP-dependent protein kinase catalytic subunit Pka1)
- rga5 (Rho-type GTPase-activating protein Rga5)
- pkp1
- gid7 (WD repeat-containing protein)
- SPOM_SPAC1687.21 (fructose-2,6-bisphosphatase)
- pck1 (protein kinase C (PKC)-like Pck1)
- pkd2 (plasma membrane TRP-like calcium ion channel Pkd2)
- ubc8 (ubiquitin conjugating enzyme Ubc8)

GO term: regulation of carbohydrate metabolic process
Any process that modulates the frequency, rate or extent of the chemical reactions and pathways involving carbohydrates.
Identifier: GO:0006109
Synonyms: regulation of carbohydrate metabolism
Parent terms: is a regulation of primary metabolic process
Regulates: regulates carbohydrate metabolic process
Child terms with annotated genes: regulation of glucose metabolic process (11); regulation of polysaccharide metabolic process (11); regulation of carbohydrate biosynthetic process (21); regulation of carbohydrate catabolic process (4); negative regulation of carbohydrate metabolic process (10); positive regulation of carbohydrate metabolic process (4)
